# Prominent eyelashes

Organism: Homo sapiens
Source: Human Phenotype Ontology gene annotations

Eyelashes that draw the attention of the viewer due to increased density and/or length and/or curl without meeting the criteria of trichomegaly.

Genes with this phenotype in their diseases (19):
- SOX11 (SRY-box transcription factor 11): Coffin-Siris syndrome (ORPHA:1465, very frequent)
- LMNB1 (lamin B1): microcephaly 26, primary, autosomal dominant (OMIM:619179, 1/7)
- KMT2D (lysine methyltransferase 2D): Kabuki syndrome 1 (OMIM:147920)
- SMARCA4 (SWI/SNF related BAF chromatin remodeling complex subunit ATPase 4): Coffin-Siris syndrome (ORPHA:1465, very frequent)
- ARID1B (AT-rich interaction domain 1B): Coffin-Siris syndrome (ORPHA:1465, very frequent)
- VPS13B (vacuolar protein sorting 13 homolog B): Cohen syndrome (OMIM:216550, 2/2)
- SMARCB1 (SWI/SNF related BAF chromatin remodeling complex subunit B1): Coffin-Siris syndrome (ORPHA:1465, very frequent)
- SMARCC2 (SWI/SNF related BAF chromatin remodeling complex subunit C2): Coffin-Siris syndrome (ORPHA:1465, very frequent)
- SMARCD1 (SWI/SNF related BAF chromatin remodeling complex subunit D1): Coffin-Siris syndrome (ORPHA:1465, very frequent)
- PYCR2 (pyrroline-5-carboxylate reductase 2): leukodystrophy, hypomyelinating, 10 (OMIM:616420, 2/4)
- ZFX (zinc finger protein X-linked): intellectual developmental disorder, X-linked, syndromic 37 (OMIM:301118, 1/18)
- KDM6B (lysine demethylase 6B): neurodevelopmental disorder with coarse facies and mild distal skeletal abnormalities (OMIM:618505, 1/1)
- SMARCE1 (SWI/SNF related BAF chromatin remodeling complex subunit E1): Coffin-Siris syndrome (ORPHA:1465, very frequent)
- KDM6A (lysine demethylase 6A): Kabuki syndrome 1 (OMIM:147920)
- DPF2 (double PHD fingers 2): Coffin-Siris syndrome (ORPHA:1465, very frequent)
- ARID1A (AT-rich interaction domain 1A): Coffin-Siris syndrome (ORPHA:1465, very frequent)
- ARID2 (AT-rich interaction domain 2): Coffin-Siris syndrome (ORPHA:1465, very frequent)
- RNU4ATAC (RNA, U4atac small nuclear): Roifman syndrome (ORPHA:353298, frequent); Roifman syndrome (OMIM:616651)
- SOX4 (SRY-box transcription factor 4): Coffin-Siris syndrome (ORPHA:1465, very frequent)

Identifier: HP:0011231
Parent terms: is a Abnormal eyelash morphology
